# lymphatic endothelial cell fate commitment

Organism: Danio rerio
Source: Gene Ontology annotations
Aspect: biological process
Evidence codes: IMP mutant phenotype

The commitment of a venous blood vessel endothelial cell to a lymphatic endothelial cell fate and its capacity to differentiate into a lymphatic endothelial cell.

Genes annotated directly (1):
- nr2f2 (nuclear receptor subfamily 2, group F, member 2): acts upstream of or within, IMP PMID:21641336

Identifier: GO:0060838
Parent terms: is a endothelial cell fate commitment; part of lymphatic endothelial cell differentiation
